microRNA set: GO0048589 developmental growth
Species: Homo sapiens
Database: miEAA, miRWalk GO mature

microRNAs (92):
hsa-let-7a-5p hsa-let-7b-5p hsa-miR-1-3p hsa-miR-103a-3p hsa-miR-122-5p hsa-miR-124-3p hsa-miR-125b-5p hsa-miR-1301-3p hsa-miR-130a-3p hsa-miR-130b-3p hsa-miR-132-3p hsa-miR-136-5p hsa-miR-143-3p hsa-miR-146a-5p hsa-miR-148a-3p hsa-miR-148b-3p hsa-miR-153-3p hsa-miR-155-5p hsa-miR-15a-5p hsa-miR-15b-5p hsa-miR-16-5p hsa-miR-17-5p hsa-miR-181a-5p hsa-miR-181b-5p hsa-miR-181c-5p
hsa-miR-181d-5p hsa-miR-182-5p hsa-miR-183-5p hsa-miR-186-5p hsa-miR-18a-3p hsa-miR-18a-5p hsa-miR-192-5p hsa-miR-193b-3p hsa-miR-195-5p hsa-miR-196b-5p hsa-miR-197-3p hsa-miR-199a-5p hsa-miR-19a-3p hsa-miR-19b-3p hsa-miR-200a-3p hsa-miR-200b-3p hsa-miR-200c-3p hsa-miR-204-5p hsa-miR-20a-5p hsa-miR-21-5p hsa-miR-210-3p hsa-miR-215-5p hsa-miR-22-3p hsa-miR-224-5p hsa-miR-24-2-5p
hsa-miR-26a-5p hsa-miR-26b-5p hsa-miR-296-5p hsa-miR-29a-3p hsa-miR-29b-3p hsa-miR-29c-3p hsa-miR-301a-3p hsa-miR-30b-5p hsa-miR-30d-5p hsa-miR-31-5p hsa-miR-320a-3p hsa-miR-324-3p hsa-miR-324-5p hsa-miR-331-3p hsa-miR-335-5p hsa-miR-33a-5p hsa-miR-34a-5p hsa-miR-34b-3p hsa-miR-34b-5p hsa-miR-34c-5p hsa-miR-365a-3p hsa-miR-375-3p hsa-miR-421 hsa-miR-423-3p hsa-miR-429
hsa-miR-449a hsa-miR-451a hsa-miR-454-3p hsa-miR-455-3p hsa-miR-483-3p hsa-miR-484 hsa-miR-590-3p hsa-miR-630 hsa-miR-652-3p hsa-miR-7-5p hsa-miR-744-5p hsa-miR-769-3p hsa-miR-92a-3p hsa-miR-93-5p hsa-miR-96-5p hsa-miR-98-5p hsa-miR-99b-3p
